Exc L6 FEZF2 PDYN, allen brain
Homo sapiens, Human Reference Atlas ASCT+B tables

Located in: Primary motor cortex
Organ: allen brain
References: Bakken, Trygve E et al. 2021. “Comparative Cellular Analysis of Motor Cortex in Human, Marmoset and Mouse.” Nature 598 (7879): 111–19. https://doi.org/10.1038/s41586-021-03465-8.; https://doi.org/10.1038/s41586-021-03465-8

Gene markers (2):
GBP2 PDYN
